Term: ICD10:H40
Species: Homo sapiens
Database: DISEASES (Jensen lab), knowledge channel; confidence from 1 to 5

Genes annotated directly: confidence 4, UniProtKB-KW (15):
- ASB10 (ankyrin repeat and SOCS box containing 10)
- COL18A1 (collagen type XVIII alpha 1 chain)
- CYP1B1 (cytochrome P450 family 1 subfamily B member 1)
- EFEMP1 (EGF-like fibulin extracellular matrix protein 1)
- GPATCH3 (G-patch domain containing 3)
- LOXL1 (lysyl oxidase like 1)
- LTBP2 (latent transforming growth factor beta binding protein 2)
- MYOC (myocilin)
- NTF4 (neurotrophin 4)
- OPTN (optineurin)
- RPGRIP1 (RPGR interacting protein 1)
- TBK1 (TANK binding kinase 1)
- TEK (TEK receptor tyrosine kinase)
- TMCO1 (transmembrane and coiled-coil domains 1)
- WDR36 (WD repeat domain 36)
